Organism: Mus musculus
Source: Enrichr library Allen Brain Atlas
Set type: genes expressed above or below the brain average in a brain structure
Resource: http://www.brain-map.org/

Up-regulated or higher (301):
Nsl1, Cdh3, Nedd9, Trim17, Olfml1, Zbtb48, Acot12, Matn3, Dlx5, Synrg, Timd4, Itgb7, Adgrf3, LOC81691, Pth1r, Pkn2, Cenph, Ca7, Ankar, Rasip1, Ccdc117, Clec1b, C1ORF115, Itga9, Cldn18,
Acaa2, C16ORF46, Ldaf1, Mapk14, Fam180a, Fkbp7, Mafb, CCT8L2, Gldn, Fank1, Dtl, Ube2t, DAZ2, Unc5cl, Dnajc1, Sspo, Creb5, Golph3l, Col8a2, Lypd3, Itga8, Pcolce, Cryba2, Plac8l1, Pomc,
Fam110c, Scamp4, Bcam, Fam184a, Phpt1, Foxd1, Dhrs3, C2ORF73, Trpc7, Or52d1, Slc6a18, Il10ra, Ercc6l, Mios, Csf1, Cysltr1, Klhl25, Iqcf1, Zfp287, C12ORF71, Taf5, CYP4F22, C8ORF82, Atm, Mrps11,
Nemp1, Zcwpw2, Cd74, Casq1, Tmem245, Gja4, Cass4, ZNF658, Rsad2, Rpusd4, Ints5, Guca2a, Cep70, Ccdc54, Pdlim4, Adam12, Ms4a3, Hoxc5, Nell1, Phox2b, Stk24, Ca3, Mavs, Rap2c, Rem1,
Dcxr, Irf1, Snx8, Tmem232, Mtrr, Syce3, Glud1, Esm1, Ing5, Gpr119, Anxa9, Dsg1a, Stil, Tfdp2, Atad2b, Runx1, Adgrf2, C4ORF22, Ncr1, C11ORF63, Ucp1, Steap1, Dgkk, Fst, Prkd3,
Cxcr5, Muc13, Col1a2, Hoxd8, Aqp5, C17ORF97, Rbp1, Cdh17, Marchf3, S1pr2, Mgp, Svep1, Trpv4, Tmem101, Cfb, Gpr174, Hoxa9, Ino80c, Clec4n, Bmpr1a, Adgrg3, Gnat3, St7, Kcnk7, Mthfd1l,
Wdr55, Elf2, Slc25a31, Or51s1, Fzd4, Hic1, Renbp, Etv2, Prps1l1, Srebf1, Emx2, C10ORF11, Nat2, Hnf1a, Mageb1, Ndp, Itih2, Steap4, Pgpep1, Stx17, ACSM2A, Gosr1, Cfap65, Gpr150, Ephx1,
Mrpl1, Tas2r139, Zfp488, Lsamp, CYP2F1, Wls, Dcaf4, Inhbb, Gsx1, Mapk15, Fbxw10, Ubxn10, Sfrp1, Nrm, Nme8, Slc22a14, Slc6a12, Zswim7, Parn, Fmn1, Zfp42, Tcp11x2, Sds, Ercc3, Ace2,
Fbxw9, Armc2, Fgfr3, C10ORF76, Laptm4a, Ankrd60, Dcst1, Il6, Or10p1, Kptn, Ezr, Naalad2, C2ORF40, Folr1, Slc4a5, Nek2, Nudt7, Wdsub1, Rassf8, Mitd1, Pag1, TP53BP2, Frmpd1, Ccl20, Lpxn,
Notch2, Efemp1, Blvrb, Ccno, TTC30A, Sostdc1, Kank2, Agbl3, Qrfpr, Parp16, Cdc37, Col9a3, Lcp1, Fcgrt, Tax1bp3, Ccr2, Rhog, Pole2, Chic2, Fbxl21, Unc13c, Mr1, Carns1, Cldn2, CYP4A22,
Card9, Ppp1r42, Il2rg, Pkd2, Unc13d, Kcnj13, Adamtsl5, OR11L1, C8b, Nol10, Guca1a, Tssk3, Ntrk1, Siglec1, Wfdc2, Id1, Fam234a, Ccr5, Ccnd3, Hmgcs2, Reg3a, Scarf1, Or52b4, Niban2, Dipk1c,
CST9L, Acadsb, Lca5l, Rtel1, Dnajb9, Tead1, Morc4, Ccdc63, Lif, Tbata, Adgrg4, Kcnq4, Dqx1, Suv39h2, Dnajc19, Parp4, Nhlrc1, Ahrr, Cnot2, Pou2f3, Ccdc13, Tex12, Mixl1, Enpp6, F9,
Hpdl

Down-regulated or lower (300):
Dcc, Actr8, Adcyap1r1, Adgra1, Aff4, Agl, Akap11, Aknad1, Alx4, Anapc5, Hap1, Arl16, Arnt2, Arvcf, Ascl1, Astn1, Atg9b, Atp13a2, B4galnt2, Bbs4, Bcorl1, Begain, Bhlhb9, Bmf, Brd1,
Brd3, Brd9, Bsdc1, C12ORF45, C19ORF66, Cacna1e, Cbln2, Ccdc82, Cd2ap, Cdh13, Cdk4, Celf4, Cga, Chfr, Cidea, Clcn7, Clec10a, Cnn2, Cntn6, Commd10, Cops3, Cpne1, Cpne6, Csmd3, Cspg5,
Cstf2t, Ctdspl2, Ctns, Dcaf12l2, Dcaf7, Denr, Dguok, Dap3, Donson, Dpp10, Dusp10, Dyrk1b, E2f3, Ecd, Eif2s2, Emd, Erp44, Evx1, Exosc10, Exosc5, Fam135a, Fam50a, Fam53c, Farsb, Fbxl12,
Fbxo10, Fbxo41, Fbxw11, Fga, Fgf23, Flna, Flot2, Fubp3, Fut7, Fxyd6, Fyb1, Gabrb2, Gap43, Garnl3, Gdf3, Gnao1, Gng4, Gnl2, Gp1bb, Gpa33, Gpr107, Gpr142, Grb2, Grid1, Grin3a,
Grip1, Hcn3, Hdgfl3, Herc1, Hnrnpab, Hpcal4, Htatip2, Ica1l, Ift172, Ilf3, Jpt1, Klhl14, Kpnb1, L1cam, L3mbtl1, Lasp1, Lhfpl4, Lmod3, Lnpep, LOC728392, Lrp1b, Lrrc63, Lrtm2, Ltk, Lyrm4,
Mapk11, Mbd6, Mboat7, Mcph1, Mecp2, Med11, Med12l, Mid1, Mindy1, Mlc1, Morf4l2, Morn1, Morn4, Mrgpre, Mrpl50, Mrps15, Mtmr4, Mttp, Myef2, Myo3a, Ncaph2, Drg1, Ndufa12, Nfatc2, Nfrkb,
Nlgn1, Nlgn3, Nop58, Npdc1, Nsa2, Nt5c, Nt5dc1, Nub1, Nxph1, Ogfod1, Olfm2, Omp, P4htm, Pabpn1, Pbrm1, Pcdh10, Pcdhga11, Pcnp, Pde3b, Pex6, Pgam5, Phka1, Pik3ip1, Pitx1, Pja2,
Pkmyt1, Plp2, Pmel, Podnl1, Ppcdc, Ppp1cb, Prkacb, Prop1, Prrc1, Prrc2b, Psd, Psma6, Ptbp2, Ptdss2, Ptgs2, Ptk6, Ptov1, Ptprg, Pyy, Rab3gap1, Rab40b, Rab44, Ralbp1, Rarg, Rasgef1a,
Rasgrf2, Rbm12, Rhbdd1, Rictor, Rnf112, Rock1, Rph3a, Rpl17, Rpl37a, Rprd1b, Rps6ka4, Rtkn2, Scn2a, Scn2b, Sdf4, Sdhaf2, Serbp1, Sestd1, Sez6l, Sf3b1, Sgsm1, Sgsm2, Sh3glb2, Shc3, Shisa9,
Sim2, Sirt1, Slc25a23, Slc30a1, Slc5a12, Slc7a4, Slf2, Smarca1, Smarca4, Snx13, Spock3, Sppl3, Spred3, Sprn, Srsf3, Ssr2, Stard4, Stoml2, Stox1, Strn4, Stt3b, Stxbp2, Sub1, Sult2b1, Syf2,
Synj2bp, Taf4, Tafa5, Tfe3, Timcc, Timp2, Tll2, Tmem201, Tmem67, Tmod3, Tmprss3, Tnnt3, Trp53i13, Trub2, Tspan7, Ttyh3, Txndc17, Tyw3, Ube2k, Ube2z, Uchl3, Umps, Uqcrc2, Urm1, Usf1,
Usp27x, Usp29, Usp30, Usp34, UTP14C, Vamp5, Vapa, Vstm2b, Wac, Wdr37, Wfs1, Wrnip1, Wwp2, Xirp2, Xpnpep1, Zc3h11a, Zcchc12, Zdhhc17, Zfp146, Zfp628, Zfp637, Zfp74, Zfr, Zmym4, ZNF23

Set: r6 part of posteroventral cochlear nucleus
